# retinitis pigmentosa

Organism: Homo sapiens
Source: Harmonizome dataset GAD Gene-Disease Associations
Set type: disease
Association: gene-disease associations curated from genetic association studies
Measurement: genetic association by data aggregation from genome-wide association and other genetic association studies

A retinal degeneration characterized by the gradual deterioration of the photoreceptors or the retinal pigment epithelium of the retina leading to progressive sight loss. (Human Disease Ontology, DOID_10584)

Genes (29):
- ABCA4 (ATP binding cassette subfamily A member 4)
- CERKL (CERK like autophagy regulator)
- CNGB1 (cyclic nucleotide gated channel subunit beta 1)
- CRB1 (crumbs cell polarity complex component 1)
- CRX (cone-rod homeobox)
- EYS (EGF-like photoreceptor maintenance factor)
- FSCN2 (fascin actin-bundling protein 2, retinal)
- GUCA1B (guanylate cyclase activator 1B)
- IMPDH1 (inosine monophosphate dehydrogenase 1)
- LRAT (lecithin retinol acyltransferase)
- MERTK (MER proto-oncogene, tyrosine kinase)
- NR2E3 (nuclear receptor subfamily 2 group E member 3)
- NRL (neural retina leucine zipper)
- PDC (phosducin)
- PDE6A (phosphodiesterase 6A)
- PDE6B (phosphodiesterase 6B)
- PRPF31 (pre-mRNA processing factor 31)
- PRPH2 (peripherin 2)
- RDH12 (retinol dehydrogenase 12)
- RGR (retinal G protein coupled receptor)
- RHO (rhodopsin)
- RLBP1 (retinaldehyde binding protein 1)
- RP1 (RP1 axonemal microtubule associated)
- RP2 (RP2 activator of ARL3 GTPase)
- RPE65 (retinoid isomerohydrolase RPE65)
- RPGR (retinitis pigmentosa GTPase regulator)
- TOPORS (TOP1 binding arginine/serine rich protein, E3 ubiquitin ligase)
- TULP1 (TUB like protein 1)
- USH2A (usherin)
